# NEUROD1 (neuronal differentiation 1)

Organism: Homo sapiens
Source: ChEA3 tissue library, urinary
Content: genes co-expressed with the factor in samples of this tissue

Co-expressed genes (300):
LRRC69, RPSAP48, KCNJ3, KCNJ2, NEUROD2, RP11-305B6.1, RP11-324H7.1, GMFB, NCALD, FGF23, NPM1P40, RP11-179A10.2, NEUROG1, HMGB1P20, YWHAZP2, ARHGAP19-SLIT1, SLC60A2P1, PRRG3, RP11-38O23.4, MED19, XPA, STMN2, PPP1R17, GAP43, PRL,
RPL21P10, PCDHGA10, BMPR1B, CHRNB3, AC090602.2, RPL21P18, RP11-290O12.1, HBD, IWS1, TNFSF13B, CTD-2062F14.2, RNF7, SHOX, KLF2P1, RPS6KA6, TCEA1P2, RBP1, RP5-928E24.4, NEUROD4, GGNBP2, DCX, ZNF302, ZNF830, EMC4, EBAG9,
RPS27P22, HEPACAM, PDCL3, LAMP5, MFAP1, SDAD1, RP11-118F2.2, IL17B, PBDC1, NHLH1, TCEAL4, RP11-154D6.2, RP11-3L10.3, ING3, TAGLN3, SARNP, RGS16, RPS17P14, RP11-467I20.3, ATAD3C, CNNM2, SLITRK4, LYPD4, RP11-20O24.4, PPIL4,
CCDC160, MPHOSPH10, LEO1, RTF1, SPCS2, TCEAL2, RP11-354K4.1, ZCRB1, NAP1L1P3, CFDP1, MLLT3, SELENOH, TERF2IP, RP11-758N13.3, CTC-479C5.11, DCT, BTBD17, CAMLG, RP9, SMIM10L1, CIRSR, EIF1B, UBXN4, PAK1IP1, RP11-484L7.1,
RPL7P44, GOLIM4, SYF2, HRC, C22orf31, RP11-404O13.4, SINHCAFP2, ARL13B, IFT74, RP3-445O10.1, DNAJC1, EID1, ZC3H15, SVBP, PNOC, RAMAC, ARL3, RP11-1035H13.3, NCBP2AS2, DCD, ARL14EP, DNAJC25, ZC3H13, DNAJC2, NAA35,
ATOH1, RP11-449H3.3, CWC27, TCEAL3, SMIM19, CTC-487M23.8, GNG3, HOXD1, UTP3, MESD, TMEM223, TMTC3, ISY1, BEX1, SLC17A6, UPF3B, RPL5P18, BCL2L2-PABPN1, FIP1L1, TNNC2, DYNC2I1, RP5-994D16.11, ATP6V1G1, ZNF669, SRP19,
CTB-1048E9.7, SAMD15, FNDC5, PLAC1, COA8, IFT54, BORCS7, GTF2A2, FOXP1, ESF1, ING2, PUS3, ZNF35, CCDC112, NOL7, RPS3AP29, RP11-80H18.3, PLP1, CTD-2021K4.1, CADM1, TGS1, SNRNP27, CCDC82, SRFBP1, MRPL21,
YTHDC1, PSMA7, SEPTIN7, PRPF38B, SNHG33, EFNA5, CCDC34, C1orf52, NACA4P, NDUFB6, MRPL1, CEP63, MRPL57, RP3-340B19.2, HMGB1P5, RP11-543B16.1, RIC8B, TOPORS, DHX36, GNL2P1, MCRIP2P1, RP1-50A13.1, TMEM18, ZCCHC17, TRIM60,
DYNLT1, AK6, UTP23, RNF214, PYURF, CFAP36, RP11-956J14.2, RP11-85L21.5, MSANTD4, CAMTA1, KMT5B, GTF2F2, ZNF663P, SIX3, RP11-120I21.3, SELENOK, SNRPGP10, LRRFIP1P1, TXNL1, AC109638.1, C11orf58, RP11-319C21.1, RP11-706O15.8, CCDC191, CNPY2,
CCDC59, SCAND1, PPIG, PHAX, ALG5, RP11-94D20.1, PLEKHA3, TAF3, MTF2, SPRR2F, RWDD1, NUCB2, ARL16, DYNLT2B, COMMD2, EEF1GP7, MRPS21, RNF168, GSPT2, RP11-24B13.2, RPL13P12, MYL11, WI2-1896O14.1, C14orf119, C1orf105,
CXXC5, PSMD7, BEND5, IFTAP, RP11-3L10.2, UTP14C, RSF1, KRCC1, ZNF22, SLC2A4, JAGN1, LSM6, MBD4, OLFM3, ADAM3B, CWC25, NOSIP, EIF3J, SPIN2B, CCL1, BEX2, ARID4B, C1orf50, TSPAN2, DEUP1,
PSMB6, RP11-235D19.2, RP11-586D5.3, LARP1B, MICOS10, RP1-140K8.2, CWC22, RPL5, BLOC1S4, RHOXF2B, SRP14, C9orf78, CYP20A1, MAFB, TPRKB, SNW1, NIFK, DNAAF2, EGFL6, UBXN1, UPF3A, NRBF2, POLR3GL, ELAC1, CNTN2
